Organism: Macaca mulatta
Source: Gene Ontology annotations
Aspect: molecular function
Evidence codes: IBA biological aspect of ancestor; IEA electronic annotation

Genes annotated directly (2):
- SLC25A17 (solute carrier family 25 member 17): enables, IEA; IBA
- SLC25A42 (solute carrier family 25 member 42): enables, IEA

GO term: AMP transmembrane transporter activity
Enables the transfer of AMP, adenosine monophosphate, from one side of a membrane to the other.
Identifier: GO:0080122
Synonyms: adenosine monophosphate transmembrane transporter activity
Parent terms: is a adenine nucleotide transmembrane transporter activity; is a purine ribonucleotide transmembrane transporter activity
